Organism: Xenopus laevis
Source: Alliance of Genome Resources disease annotations
Evidence codes: IEA electronic annotation

Associated genes (4):
- tardbp.L (TAR DNA binding protein L homeolog): marker via orthology, IEA based on TARDBP (Hsa)
- dctn1.L (dynactin subunit 1 L homeolog): implicated via orthology, IEA based on DCTN1 (Hsa)
- tardbp.S (TAR DNA binding protein S homeolog): marker via orthology, IEA based on TARDBP (Hsa)
- dctn1.S (dynactin subunit 1 S homeolog): implicated via orthology, IEA based on DCTN1 (Hsa)

Disease: Perry syndrome
A syndrome characterized by parkinsonism, hypoventilation, depression, and weight loss and that has material basis in heterozygous mutation in the DCTN1 gene on chromosome 2p13.
Identifier: DOID:0060486
Synonyms: parkinsonism with alveolar hypoventilation and mental depression
Parent terms: is a autosomal dominant disease; is a Parkinsonism; is a syndrome; is a Hypoventilation
